Set: morphogenesis of an endothelium
Species: Homo sapiens
Database: Harmonizome dataset GO Biological Process Annotations 2025
Description: The process in which the anatomical structure of an endothelium is generated and organized. Endothelium refers to the layer of cells lining blood vessels, lymphatics, the heart, and serous cavities, and is derived from bone marrow or mesoderm. Corneal endothelium is a special case, derived from neural crest cells. (Gene Ontology, GO_0003159)
Link: http://amigo.geneontology.org/amigo/term/GO:0003159
Set type: biological process
Association: gene-biological process associations from curated gene annotations
Measurement: association by literature curation

Genes (7):
ACVRL1 BSG CCM2 CSNK2B CTNNB1 PRKD2 RHOB
